Gene set: cstb
Organism: Homo sapiens
Source: Harmonizome dataset GeneRIF Biological Term Annotations
Set type: biological term
Association: gene-biological term associations from literature-supported statements describing functions of genes
Measurement: association by literature curation
cystatin B (stefin B). The cystatin superfamily encompasses proteins that contain multiple cystatin-like sequences. Some of the members are active cysteine protease inhibitors, while others have lost or perhaps never acquired this inhibitory activity. There are three inhibitory families in the superfamily, including the type 1 cystatins (stefins), type 2 cystatins and kininogens. This gene encodes a stefin that functions as an intracellular thiol protease inhibitor. The protein is able to form a dimer stabilized by noncovalent forces, inhibiting papain and cathepsins l, h and b. The protein is thought to play a role in protecting against the proteases leaking from lysosomes. Evidence indicates that mutations in this gene are responsible for the primary defects in patients with progressive myoclonic epilepsy (EPM1). [provided by RefSeq, Jul 2008] (NCBI Entrez Gene Database, 1476)

Genes (2):
CSTB, SOD1
